Organism: Homo sapiens
Source: Harmonizome dataset HPO Gene-Disease Associations
Set type: phenotype
Association: gene-phenotype associations by mapping disease genes to disease phenotypes
Measurement: association by data aggregation

Genes (13):
- CACNA1F (calcium voltage-gated channel subunit alpha1 F)
- COL18A1 (collagen type XVIII alpha 1 chain)
- ELP4 (elongator acetyltransferase complex subunit 4)
- GDF3 (growth differentiation factor 3)
- GDF6 (growth differentiation factor 6)
- HMX1 (H6 family homeobox 1)
- LYST (lysosomal trafficking regulator)
- MITF (melanocyte inducing transcription factor)
- OCA2 (OCA2 melanosomal transmembrane protein)
- PAX6 (paired box 6)
- SLC38A8 (solute carrier family 38 member 8)
- SLC45A2 (solute carrier family 45 member 2)
- TYR (tyrosinase)

Set: aplasia/hypoplasia of the macula
Link: http://compbio.charite.de/hpoweb/showterm?id=HP:0008059
